Organism: Homo sapiens
Source: Alliance of Genome Resources disease annotations
Evidence codes: IAGP association of genotype and phenotype; IEA electronic annotation; IMP mutant phenotype

Associated genes (1):
- CYBB (cytochrome b-245 beta chain): implicated via orthology, IEA based on Cybb (Mmu) | implicated, IAGP PMID:7694872; IAGP PMID:10068684; IMP PMID:12804147; 1 more

Disease: X-linked chronic granulomatous disease
A chronic granulomatous disease characterized by X-linked inheritance that has material basis in mutation in the CYBB gene on chromosome Xp21.1-p11.4.
Identifier: DOID:0070195
Synonyms: CDGX; CGDX; X-linked chronic granulomatous disease, cytochrome B-negative
Parent terms: is a X-linked recessive disease; is a chronic granulomatous disease
